Organism: Mus musculus
Source: miEAA, GO Annotations indirect mature

microRNAs (1):
mmu-miR-34b-5p

microRNA set: regulation of retinoic acid receptor signaling pathway (GO:0048385)
